# zyx-1 (Zyxin)

Organism: Caenorhabditis elegans
Source: TransmiR v3, literature

Activated microRNAs (1):
- cel-mir-34: PMID 18794350
